Organism: Caenorhabditis elegans
Source: WormBase anatomy annotations

Genes expressed here (1):
- lin-39 (Homeobox protein lin-39): WBPaper00027035

Structure: hermaphrodite sex myoblast
Hermaphrodite-specific blast cell which divides to product muscle cell.
Identifier: WBbt:0008605
Parent terms: is a sex myoblast
